Brooke-Spiegler syndrome
Homo sapiens, Rat Genome Database disease ontology annotations

A skin disease that is characterized by the development of several types of tumors from the skin, has material basis in heterozygous mutation in the CYLD gene on chromosome 16q12.

Identifier: DOID:0050693
Synonyms: Ancell-Spiegler cylindromas; BRSS; BSS; CYLD cutaneous syndrome; dermal eccrine cylindroma; familial cylindromatosis
Parent terms: is a autosomal dominant disease; is a Skin Neoplasms; is a Hereditary Neoplastic Syndromes
Evidence codes: EXP inferred from experiment; IAGP association of genotype and phenotype

Genes annotated directly (1):
- CYLD (CYLD lysine 63 deubiquitinase): EXP from CTD PMID:18234730; IAGP from ClinVar; IAGP from OMIM; 4 more
